Organism: Homo sapiens
Source: Enrichr library GO Biological Process 2026
Set type: genes annotated to a Gene Ontology biological process
Resource: http://www.geneontology.org/

Genes (15):
- LGALS3 (galectin 3)
- AGER (advanced glycosylation end-product specific receptor)
- LGALS9 (galectin 9)
- IL2RG (interleukin 2 receptor subunit gamma)
- IL2 (interleukin 2)
- IL2RB (interleukin 2 receptor subunit beta)
- XRCC6 (X-ray repair cross complementing 6)
- IL4R (interleukin 4 receptor)
- PRKDC (protein kinase, DNA-activated, catalytic subunit)
- LGALS1 (galectin 1)
- IL2RA (interleukin 2 receptor subunit alpha)
- IL4 (interleukin 4)
- NCKAP1L (NCK associated protein 1 like)
- IL13RA1 (interleukin 13 receptor subunit alpha 1)
- HMGB1 (high mobility group box 1)

Set: Positive Regulation of Leukocyte Differentiation (GO:1902107)
